female breast cancer
Homo sapiens, Harmonizome dataset GWASdb SNP-Disease Associations

Link: http://jjwanglab.org/gwasdb/gwasdb2/gwasdb2/go_trait/DOID:0050671
Set type: disease
Association: gene-disease associations by manual GWAS curation
Measurement: genetic association by data aggregation from genome-wide association and other genetic association studies

Genes (32):
ZNF365, LRMDA, DAB1, DDX47, PDE1B, PRAG1, LRIG1, GNG12, LINC00330, CALD1, RAP1GAP, NKAIN2, VIPR2, USP13, SULF1, NPR2, CAGE1, NCKAP1L, MAGI1, AFAP1, UNC5C, CREB3L2, PLA2G4D, CA9, MSH3,
LIG1, ZNF577, SNED1, UHRF1, MCM3AP, PLA2G4F, PLA2G4E
